5-Hydroxyindole
Homo sapiens, DSigDB

Evidence: ChEMBL activity

Targets (1):
- GAA (alpha glucosidase): Potency 14125.4 nM
